# GOBP_RESPIRATORY_BURST_INVOLVED_IN_DEFENSE_RESPONSE

Organism: Homo sapiens
Source: MSigDB 2026.2.Hs, GO biological process

respiratory burst involved in defense response

Members (12):
NCF1, HCK, GRN, PIK3CG, RPS19, PIK3CD, INS, LBP, S100A9, SLAMF8, TREM2, CYBC1

Exact source: GO:0002679
